LMAN2L
Homo sapiens, miEAA, miRTarBase mature

microRNAs (25):
- hsa-miR-124-5p
- hsa-miR-6829-3p
- hsa-miR-544b
- hsa-miR-23b-5p
- hsa-miR-498-5p
- hsa-miR-34b-3p
- hsa-miR-16-5p
- hsa-miR-1304-3p
- hsa-miR-1976
- hsa-miR-6791-3p
- hsa-miR-6747-3p
- hsa-miR-4722-3p
- hsa-miR-6727-3p
- hsa-miR-4324
- hsa-miR-6818-3p
- hsa-miR-124-3p
- hsa-miR-23a-5p
- hsa-miR-1200
- hsa-miR-8055
- hsa-miR-6869-5p
- hsa-miR-129-5p
- hsa-miR-4279
- hsa-miR-660-3p
- hsa-miR-26b-5p
- hsa-miR-6742-3p
